# fatty acid primary amide biosynthetic process

Organism: Mus musculus
Source: Gene Ontology annotations
Aspect: biological process
Evidence codes: ISO sequence orthology; ISS sequence or structural similarity

The chemical reactions and pathways resulting in the formation of a fatty acid primary amide.

Genes annotated directly (1):
- Pam (peptidylglycine alpha-amidating monooxygenase): involved in, ISS; ISO

Identifier: GO:0062112
Synonyms: FAPA biosynthesis; FAPA biosynthetic process; fatty acid amide biosynthesis
Parent terms: is a fatty acid primary amide metabolic process; is a fatty acid derivative biosynthetic process
